GO term: pre-mRNA 5'-splice site binding
Species: Saccharomyces cerevisiae S288C
Database: Gene Ontology annotations
Description: Binding to a pre-mRNA 5' splice site sequence.
Identifier: GO:0030627
Synonyms: pre-mRNA 5' splice site binding
Parent terms: is a pre-mRNA binding
Aspect: molecular function
Evidence codes: IBA biological aspect of ancestor; IDA direct assay; IEA electronic annotation; IGI genetic interaction; IMP mutant phenotype; NAS non-traceable author statement

Genes annotated directly (8):
- YHC1 (Yhc1p): enables, IDA PMID:12214237; IEA
- SNR19 (ncRNA): enables, IDA PMID:12214237; IMP PMID:15989965; IDA PMID:18084028; IMP PMID:3056718; 1 more
- SNR7-S (ncRNA): enables, IDA PMID:18084028; IDA PMID:9430647
- PRP39 (Prp39p): contributes to, IGI with LSR1 PMID:8196608; IBA
- SNR7-L (ncRNA): enables, IDA PMID:11453062; IDA PMID:18084028; IDA PMID:9430647
- LSR1 (ncRNA): enables, IDA PMID:18084028
- RPL30 (60S ribosomal protein eL30 RPL30): enables, IGI with RPL30 PMID:18570876; IMP PMID:18570876
- PRP42 (mRNA splicing protein PRP42): contributes to, IBA

Complexes and other annotated entities (2):
- Spliceosomal commitment complex: enables, NAS PMID:9150140
- U1 small nuclear ribonucleoprotein complex: enables, NAS PMID:2529976
